Organism: Sus scrofa
Source: Gene Ontology annotations
Aspect: biological process
Evidence codes: IBA biological aspect of ancestor; IEA electronic annotation

Genes annotated directly (3):
- SOCS2 (suppressor of cytokine signaling 2): involved in, IEA
- JAK2 (Janus kinase 2): involved in, IEA
- PIK3R1 (phosphoinositide-3-kinase regulatory subunit 1): involved in, IEA

Genes annotated directly: involved in, IBA (5):
- GH1 (growth hormone 1)
- LOC100620339 (colony stimulating factor 2 receptor subunit alpha)
- A0A8W4FK06
- A1BG (alpha-1-B glycoprotein)
- GHR

Further genes annotated to more specific terms (6):
JAK1 JAK3 STAT3 STAT5A STAT5B TYK2

GO term: growth hormone receptor signaling pathway
The series of molecular signals generated as a consequence of growth hormone receptor binding to its physiological ligand.
Identifier: GO:0060396
Synonyms: growth hormone receptor signalling pathway
Parent terms: is a cell surface receptor protein tyrosine kinase signaling pathway; part of cellular response to growth hormone stimulus
Child terms with annotated genes: growth hormone receptor signaling pathway via JAK-STAT (9)
